Disease: Decreased calvarial ossification
Species: Homo sapiens
Database: DisGeNET, all sources
UMLS: C1833762
Class: Finding

Score 0.1 to 0.3 (10):
ALPL COL1A1 COL1A2 FGFR2 LMNA PPIB WNT7A ZMPSTE24 CRTAP INTU
